Organism: Homo sapiens
Source: miEAA, NPInter mature

microRNAs (1):
- hsa-miR-106a-3p

microRNA set: RP5-940F7.2
